eosinophil chemotaxis
Homo sapiens, Harmonizome dataset GO Biological Process Annotations 2025

The movement of an eosinophil in response to an external stimulus. (Gene Ontology, GO_0048245)

Link: http://amigo.geneontology.org/amigo/term/GO:0048245
Set type: biological process
Association: gene-biological process associations from curated gene annotations
Measurement: association by literature curation

Genes (20):
CX3CL1, CCL7, CCL4L1, CCL4, CCL1, CCL3, CCL22, CCL19, CCL25, CCL26, LGALS3, CCL11, SCG2, CCL2, CCL13, CCL16, CCL21, CCL24, CCL5, CCL8
